Null syndrome
Homo sapiens, Orphanet rare diseases and associated genes

The null syndrome is part of the Pelizaeus-Merzbacher disease (PMD) spectrum and is characterized by mild PMD features associated with demyelinating peripheral neuropathy.

Identifier: ORPHA:280234
Parent terms: is a Pelizaeus-Merzbacher disease

Associated genes (1):
- PLP1 (proteolipid protein 1): disease-causing germline mutation(s), PMID:20301361
